# fit

Organism: Homo sapiens
Source: Harmonizome dataset GeneRIF Biological Term Annotations
Set type: biological term
Association: gene-biological term associations from literature-supported statements describing functions of genes
Measurement: association by literature curation

Genes (42):
ACVRL1, ADAMTS13, APOL1, APP, BAX, BRCA2, CCL2, CD1B, CDH1, CGB3, CHD7, CXCR4, CYP7A1, DAOA, EGFR, EPO, ERAP1, GCK, GHRL, GRB2, IFNL3, IGK, IL2, JAK2, KIR2DL1,
KIR2DS1, LRRK2, MDM4, MMP13, MMP2, MRE11, NPM1, NR1D1, NRG3, P2RX7, PAPPA, PLA2G7, PPP1R1B, SRY, TCF7L2, TGFB2, TP53
